Organism: Homo sapiens
Source: Rat Genome Database disease ontology annotations
Evidence codes: IAGP association of genotype and phenotype; IEP expression pattern

Genes annotated directly (4):
- COL4A1 (collagen type IV alpha 1 chain): IAGP from ClinVar PMID:25741868
- CASQ2 (calsequestrin 2): IAGP from ClinVar PMID:23861362
- RYR1 (ryanodine receptor 1): IAGP from ClinVar PMID:25741868
- NPPB (natriuretic peptide B): IEP PMID:23373852

Disease: Vasovagal Syncope
Loss of consciousness due to a reduction in blood pressure that is associated with an increase in vagal tone and peripheral vasodilation.
Identifier: DOID:9008830
Synonyms: cerebral syncope; Cerebral Syncopes; Malignant Neurocardiogenic Syncope; Malignant Neurocardiogenic Syncopes; Neurally Mediated Faint; Neurally Mediated Faints
Parent terms: is a Syncope; is a Orthostatic Intolerance
